Gene set: LMBR1
Species: Homo sapiens
Database: Harmonizome dataset Pathway Commons Protein-Protein Interactions
Description: limb development membrane protein 1. This gene encodes a member of the LMBR1-like membrane protein family. Another member of this protein family has been shown to be a lipocalin transmembrane receptor. A highly conserved, cis-acting regulatory module for the sonic hedgehog gene is located within an intron of this gene. Consequently, disruption of this genic region can alter sonic hedgehog expression and affect limb patterning, but it is not known if this gene functions directly in limb development. Mutations and chromosomal deletions and rearrangements in this genic region are associated with acheiropody and preaxial polydactyly, which likely result from altered sonic hedgehog expression. [provided by RefSeq, Jul 2008] (NCBI Entrez Gene Database, 64327)
Link: http://www.ncbi.nlm.nih.gov/gene/64327
Set type: interacting protein
Association: protein-protein associations from low-throughput or high-throughput protein-protein interaction data
Measurement: association by data aggregation

Genes (220):
ACSL1, ACSL3, ACSL4, AFG3L2, AGPS, AIFM1, AKAP8L, ALDH3A2, APMAP, ARFGEF1, ARFGEF2, ARL8B, ATAD3A, ATAD3B, ATP1A1, ATP1B3, ATP2A2, ATP2B4, ATP5F1A, ATP5F1B, ATP5F1C, ATP5PB, ATP5PO, ATR, AUP1,
B3GNT1, BCAP31, CAD, CANX, CAPRIN1, CCNC, CDK19, CERS1, CIP2A, CLCC1, CLPB, CLPTM1, CLPX, COMT, COPA, COPB1, COPB2, CSTF1, CYB5R3, CYP51A1, DDB1, DDOST, DDX20, DHCR7, DHRS7,
DHRS7B, DNAJA1, DNAJA2, DNAJB12, DPM1, DYNC1H1, DYNC1I2, DYNC1LI1, DYNC1LI2, EMD, EPHX1, ESYT1, ESYT2, FAF2, FANCD2, FAR1, FDFT1, GCN1, GDPD1, GLUD1, GNPAT, GOLGA2, GPAT4, HACD3, HADHA,
HAX1, HEATR1, HECTD1, HLA-C, HM13, HSD17B12, HSPA1B, HSPA8, HSPD1, HUWE1, IPO7, IPO8, KLHDC2, KPNA2, LETM1, LMAN2, LPCAT1, LRPPRC, LRRC59, MDN1, MED12, MED13, MED13L, MED14, MED15,
MED16, MED17, MED20, MED23, MED24, MED25, MED26, MED27, MED29, MED4, MED8, MED9, MOGS, MON2, MTDH, MTX1, NCLN, NDUFS2, NDUFS3, NIPSNAP1, NLRX1, NOMO1, NOP58, NSDHL, NUP205,
NUP210, NUP93, OSBPL8, PGAM5, PGRMC1, PGRMC2, PHGDH, PIKFYVE, POLR2A, POLR2B, PPP6C, PPT1, PRKAR2A, PRKDC, PSMC6, PTGES2, PTOV1, PTPN1, PYCR2, RAB11A, RAB14, RAB2A, RAB4A, RAB5B, RAB5C,
RAB6A, RAB7A, RAB8A, RAD23B, RAI14, RDH11, RDH13, RFC3, RPL14, RPL3, RPN1, RTN4, RUVBL1, SACM1L, SCAMP3, SCCPDH, SCFD1, SCO2, SEC22B, SEC61A1, SLC25A3, SLC25A5, SLC3A2, SLC7A5, SMC1A,
SMC3, SPAG5, SPTLC1, SPTLC2, SRP68, SRP72, SRPRB, STT3A, STT3B, SUCLA2, TBC1D15, TBCD, TFRC, TIMM50, TM9SF4, TMED9, TMEM161A, TMX1, TNPO1, TOMM70, TOR1AIP1, TRAFD1, TRAP1, TRIM28, TRIP13,
TTI1, TUBA1B, TUBA1C, TUBB4B, TUFM, UBC, UBE3C, UNC45A, VAC14, VAT1, VCP, WRNIP1, XPO1, XPO5, YME1L1, YWHAB, YWHAE, YWHAG, YWHAQ, YWHAZ
